Organism: Homo sapiens
Source: Enrichr library Virus-Host PPI P-HIPSTer 2020
Set type: human proteins that interact, or are predicted to interact, with a virus or viral protein
Resource: http://phipster.org/

Genes (49):
AFG2B, AHCY, ANK1, ANK2, ANKEF1, ATM, ATP5F1B, BCS1L, BRCA1, ELAVL1, FIGNL1, FN1, GRB2, ILK, NOTCH3, NOTCH4, OSBPL1A, PAICS, POTEB2, POTEC, POTED, POTEH, POTEM, PSMC1, PSMC4,
PSMC6, PVR, RAD23B, SFN, SIRT1, SPG7, SRC, STAT1, STAT3, TAP2, TERF1, TERF2, TK1, TNKS2, UBC, UBD, VCP, YME1L1, YWHAB, YWHAE, YWHAG, YWHAH, YWHAQ, YWHAZ

Set: Coxsackievirus A17 2C
